H3C7 (Homo sapiens): relations recorded in curated interaction databases (part 2 of 2)

H3C7 interacts with NCBP1 (BioGRID) [PMID 36089195]; NCBP3 (BioGRID) [PMID 34079125, 36089195]; NCOR1 (BioGRID) [PMID 12840002]; NELFB (IntAct/BioGRID) [PMID 29568061, 36089195]; NEPNP (BioGRID) [PMID 26527279]; NFATC2IP (BioGRID) [PMID 36089195]; NFE2L2 (BioGRID) [PMID 31687081]; NFIA (IntAct/BioGRID) [PMID 29568061]; NFIC (IntAct/BioGRID) [PMID 29568061]; NFRKB (BioGRID) [PMID 36089195]; NHP2 (BioGRID) [PMID 36089195]; NIP7 (IntAct/BioGRID) [PMID 29568061]; NIPBL (BioGRID) [PMID 34079125, 36089195]; NKAPD1 (BioGRID) [PMID 36089195]; NKX2-1 (BioGRID) [PMID 36089195]; NMNAT1 (BioGRID) [PMID 36089195]; NOC2L (IntAct) [PMID 16322561]; NOC3L (IntAct/BioGRID) [PMID 29568061]; NOL4 (BioGRID) [PMID 36089195]; NOL6 (IntAct/BioGRID) [PMID 29568061]; NOL7 (BioGRID) [PMID 36089195]; NOP14 (BioGRID) [PMID 36089195]; NOP2 (IntAct/BioGRID) [PMID 29568061, 36089195]; NOP58 (BioGRID) [PMID 36089195]; NPAT (BioGRID) [PMID 36089195].
H3C7 interacts with NPM1 (IntAct/DIP/BioGRID) [PMID 16107701, 18259216, 20080577, 25349213, 26527279, 29568061 and 1 more]; NR1H4 (BioGRID) [PMID 15471871]; NR2C1 (BioGRID) [PMID 36089195]; NR2C2 (BioGRID) [PMID 30463901, 36089195]; NR3C1 (BioGRID) [PMID 27803151]; NSD1 (BioGRID) [PMID 25494638, 26912663, 34079125, 36089195]; NSD2 (IntAct/BioGRID) [PMID 19481544, 25281560, 25494638, 26912663, 34079125, 34271259 and 1 more]; NSD3 (BioGRID) [PMID 25494638, 26912663, 33361816, 34079125, 34271259, 36089195]; NSL1 (BioGRID) [PMID 36089195]; NSMCE1 (BioGRID) [PMID 36089195]; NSRP1 (IntAct/BioGRID) [PMID 26527279, 29568061]; NUDCD2 (IntAct/BioGRID) [PMID 29568061]; NUMA1 (IntAct/BioGRID) [PMID 29568061, 34079125, 36089195]; NUPR1 (BioGRID) [PMID 32780723]; NUSAP1 (IntAct/BioGRID) [PMID 25281560, 29568061, 34079125, 36089195]; NXF1 (BioGRID) [PMID 29395067]; ORC2 (IntAct/BioGRID) [PMID 29568061, 36089195]; ORC4 (BioGRID) [PMID 36089195]; ORC5 (BioGRID) [PMID 36089195]; OTUD4 (BioGRID) [PMID 26527279]; PABPC1 (BioGRID) [PMID 26527279]; PAF1 (BioGRID) [PMID 22451921]; PAK1 (BioGRID) [PMID 12151336]; PALB2 (BioGRID) [PMID 22193777, 32041954]; PARN (BioGRID) [PMID 29395067].
H3C7 interacts with PARP1 (IntAct/DIP/BioGRID) [PMID 20080577, 20504901, 24463511, 28190768, 29568061, 32937373 and 3 more]; PARP10 (BioGRID) [PMID 15674325]; PARP2 (IntAct/BioGRID) [PMID 25281560, 28190768, 28514442, 33961781]; PAX5 (BioGRID) [PMID 31941781]; PAXIP1 (BioGRID) [PMID 17925232]; PBRM1 (IntAct/BioGRID) [PMID 20368734, 25281560, 26527279, 29568061, 34079125, 36089195]; PCGF1 (IntAct/BioGRID) [PMID 25281560, 36089195]; PCGF6 (IntAct/BioGRID) [PMID 29568061, 36089195]; PCM1 (BioGRID) [PMID 26496610]; PCNA (BioGRID) [PMID 26527279, 33029857]; PCNP (BioGRID) [PMID 26527279]; PCYT1A (BioGRID) [PMID 36089195]; PDHA1 (IntAct/BioGRID) [PMID 29128334]; PDS5A (IntAct/BioGRID) [PMID 29568061, 36089195]; PDS5B (IntAct/BioGRID) [PMID 29568061, 36089195]; PELP1 (BioGRID) [PMID 15456770, 20442285, 20448663]; PES1 (IntAct/BioGRID) [PMID 29568061, 36089195]; PEX1 (IntAct) [PMID 32814053]; PFKFB2 (BioGRID) [PMID 26527279]; PFKFB3 (BioGRID) [PMID 26527279]; PHC1 (BioGRID) [PMID 36089195]; PHC3 (BioGRID) [PMID 36089195]; PHF1 (BioGRID) [PMID 21167174, 29846670]; PHF10 (BioGRID) [PMID 26527279]; PHF12 (BioGRID) [PMID 36089195].
H3C7 interacts with PHF14 (BioGRID) [PMID 36089195]; PHF19 (BioGRID) [PMID 23104054]; PHF2 (BioGRID) [PMID 36089195]; PHF20 (IntAct/BioGRID) [PMID 16415788, 22449972, 33097091]; PHF20L1 (IntAct) [PMID 16415788]; PHF3 (IntAct/BioGRID) [PMID 29568061, 36089195]; PHF5A (BioGRID) [PMID 26527279]; PHF8 (IntAct/BioGRID) [PMID 20208542, 20346720, 20421419, 20531378, 20548336, 20622853 and 2 more]; PHIP (IntAct/BioGRID) [PMID 25281560, 31911655, 34079125, 36089195]; PHKG2 (IntAct) [PMID 26496610]; PIAS1 (BioGRID) [PMID 34537242, 36089195]; PIAS2 (BioGRID) [PMID 36089195]; PIAS4 (BioGRID) [PMID 36089195]; PIGK (BioGRID) [PMID 36089195]; PIKFYVE (BioGRID) [PMID 26157143]; PIN4 (BioGRID) [PMID 36089195]; PINX1 (IntAct/BioGRID) [PMID 25281560, 29568061, 36089195]; PITX1 (BioGRID) [PMID 36089195]; PKM (IntAct) [PMID 24606918]; PMF1 (BioGRID) [PMID 36089195]; PMS1 (BioGRID) [PMID 36089195]; POGZ (IntAct/BioGRID) [PMID 29568061, 36089195]; POLA1 (IntAct/BioGRID) [PMID 29568061, 30104407]; POLD2 (IntAct/BioGRID) [PMID 29568061]; POLD3 (IntAct/BioGRID) [PMID 29568061].
H3C7 interacts with POLDIP2 (IntAct/BioGRID) [PMID 29568061]; POLR1E (BioGRID) [PMID 36089195]; POLR1G (IntAct/BioGRID) [PMID 29568061]; POP1 (IntAct/BioGRID) [PMID 29568061]; POU2F1 (BioGRID) [PMID 36089195]; PPIE (IntAct) [PMID 20541251]; PPIL1 (IntAct/BioGRID) [PMID 29568061]; PPIL2 (IntAct/BioGRID) [PMID 29568061]; PPM1B (BioGRID) [PMID 26527279]; PPM1D (BioGRID) [PMID 23828041]; PPM1G (IntAct/BioGRID) [PMID 29568061]; PPP1CA (BioGRID) [PMID 23828041]; PPP1CB (BioGRID) [PMID 23828041]; PQBP1 (IntAct/BioGRID) [PMID 29568061]; PRC1 (IntAct/BioGRID) [PMID 25281560]; PRDM15 (BioGRID) [PMID 36089195]; PRDM16 (BioGRID) [PMID 30462309]; PRDM2 (BioGRID) [PMID 15964548, 36089195]; PRDM6 (BioGRID) [PMID 16537907]; PRELID3A (BioGRID) [PMID 26527279]; PRIM1 (IntAct/BioGRID) [PMID 29568061]; PRKACB (BioGRID) [PMID 34244791]; PRKCA (BioGRID) [PMID 20228790]; PRKCB (IntAct/DIP/BioGRID) [PMID 20228790]; PRKDC (IntAct/DIP/BioGRID) [PMID 20080577, 20504901, 22404984, 24463511, 26527279, 29568061].
H3C7 interacts with PRKN (IntAct) [PMID 32814053]; PRMT1 (BioGRID) [PMID 22451921]; PRMT5 (BioGRID) [PMID 14559996, 15485929, 15670829, 22231400, 26527279, 35046516]; PRMT7 (BioGRID) [PMID 22231400]; PRPF3 (IntAct/BioGRID) [PMID 26527279, 29568061]; PRPF31 (BioGRID) [PMID 26527279, 36089195]; PRPF4 (BioGRID) [PMID 26527279]; PRRC2A (BioGRID) [PMID 26527279]; PSEN1 (IntAct) [PMID 32814053]; PSEN2 (IntAct) [PMID 32814053]; PSIP1 (IntAct/BioGRID) [PMID 9865721, 26912663, 29568061, 34079125]; PSMB3 (IntAct/BioGRID) [PMID 29568061]; PSMD4 (BioGRID) [PMID 26527279]; PTBP2 (BioGRID) [PMID 36089195]; PTCD3 (IntAct/BioGRID) [PMID 29568061]; PTPN6 (BioGRID) [PMID 35938192]; PUM3 (BioGRID) [PMID 36089195]; PUS7 (IntAct/BioGRID) [PMID 29568061]; PWP1 (IntAct/BioGRID) [PMID 29568061]; PWWP2A (BioGRID) [PMID 36089195]; PWWP3B (BioGRID) [PMID 26912663]; PXN (BioGRID) [PMID 34079125]; QSER1 (BioGRID) [PMID 36089195]; RAB11A (BioGRID) [PMID 37232246]; RAB14 (BioGRID) [PMID 36089195].
H3C7 interacts with RAB3B (BioGRID) [PMID 34079125]; RAC1 (BioGRID) [PMID 19961560, 36089195]; RACGAP1 (IntAct/BioGRID) [PMID 29568061, 34079125, 36089195]; RACK1 (BioGRID) [PMID 20410295]; RAD18 (IntAct/BioGRID) [PMID 24981860, 29568061, 36089195]; RAD21 (IntAct/BioGRID) [PMID 26527279, 29568061]; RAD23A (BioGRID) [PMID 36089195]; RAD23B (IntAct/BioGRID) [PMID 25281560, 36089195]; RAD50 (IntAct/BioGRID) [PMID 26527279, 29568061]; RAD51B (IntAct/HPRD) [PMID 14595808]; RAD54B (BioGRID) [PMID 36089195]; RADX (BioGRID) [PMID 36089195]; RAG1 (BioGRID) [PMID 21256161]; RAI1 (BioGRID) [PMID 36089195]; RALBP1 (IntAct/BioGRID) [PMID 31980649]; RALY (BioGRID) [PMID 24981860, 26527279]; RAN (IntAct/BioGRID) [PMID 21179020, 26527279]; RARA (BioGRID) [PMID 16107701, 18259216, 20080577, 25349213, 26527279, 29568061 and 1 more]; RB1 (BioGRID) [PMID 36089195]; RBBP4 (IntAct/DIP/BioGRID) [PMID 11850410, 14718166, 16622419, 16728976, 19410544, 19410545 and 9 more]; RBBP5 (IntAct/BioGRID) [PMID 29568061, 36089195]; RBBP7 (IntAct/DIP/BioGRID) [PMID 16622419, 19410544, 20080577, 25330109, 26527279, 29263092 and 2 more]; RBM10 (BioGRID) [PMID 26527279]; RBM17 (BioGRID) [PMID 26527279]; RBM25 (BioGRID) [PMID 26527279].
H3C7 interacts with RBM28 (IntAct/BioGRID) [PMID 29568061]; RBM34 (IntAct/BioGRID) [PMID 29568061, 34079125, 36089195]; RBMX2 (BioGRID) [PMID 36089195]; RBPJ (BioGRID) [PMID 36089195, 36129980]; RC3H1 (BioGRID) [PMID 30209976]; RCC1 (BioGRID) [PMID 20347844]; RCC2 (IntAct/BioGRID) [PMID 29568061]; RCHY1 (BioGRID) [PMID 34091597]; RCL1 (BioGRID) [PMID 26527279, 36089195]; RCOR1 (IntAct/BioGRID) [PMID 16079794, 17529991]; RECQL (IntAct/BioGRID) [PMID 25281560, 36089195]; RECQL5 (IntAct/BioGRID) [PMID 25281560, 36089195]; REEP5 (BioGRID) [PMID 34079125]; RET (IntAct/BioGRID) [PMID 26496610]; REXO4 (BioGRID) [PMID 34079125, 36089195]; RFC1 (IntAct/BioGRID) [PMID 25281560, 29568061, 34079125, 36089195]; RFC2 (IntAct/BioGRID) [PMID 29568061, 36089195]; RFC3 (IntAct/BioGRID) [PMID 29568061, 36089195]; RFC4 (IntAct/BioGRID) [PMID 29568061, 36089195]; RFC5 (IntAct/BioGRID) [PMID 29568061, 36089195]; RFX5 (IntAct/BioGRID) [PMID 25281560, 29568061, 36089195]; RFXANK (BioGRID) [PMID 36089195]; RFXAP (IntAct/BioGRID) [PMID 29568061]; RIF1 (IntAct/BioGRID) [PMID 29568061, 34079125, 36089195]; RING1 (BioGRID) [PMID 36089195].
H3C7 interacts with RIOK1 (BioGRID) [PMID 21081503]; RIOX2 (BioGRID) [PMID 31165872, 36089195]; RLF (IntAct/BioGRID) [PMID 25281560, 34079125, 36089195]; RNASEH2A (IntAct/BioGRID) [PMID 29568061]; RNASEH2B (IntAct/BioGRID) [PMID 29568061]; RNASEH2C (BioGRID) [PMID 36089195]; RNF11 (IntAct) [PMID 32814053]; RNF138 (BioGRID) [PMID 32451438]; RNF168 (BioGRID) [PMID 36089195]; RNF169 (IntAct/BioGRID) [PMID 25281560, 36089195]; RNF2 (IntAct/BioGRID) [PMID 29568061, 36089195]; RNF220 (BioGRID) [PMID 36089195]; RNF4 (BioGRID) [PMID 29180619]; RPA1 (BioGRID) [PMID 28107649, 34079125, 36089195]; RPA2 (BioGRID) [PMID 28107649, 34079125]; RPL10 (IntAct) [PMID 26496610]; RPL10A (IntAct/BioGRID) [PMID 29568061]; RPL13 (IntAct/BioGRID) [PMID 29568061]; RPL13A (IntAct/BioGRID) [PMID 29568061]; RPL14 (BioGRID) [PMID 26527279]; RPL17 (BioGRID) [PMID 26527279]; RPL19 (IntAct/BioGRID) [PMID 26527279, 29568061]; RPL24 (BioGRID) [PMID 26527279]; RPL26 (BioGRID) [PMID 26527279]; RPL27 (BioGRID) [PMID 26527279].
H3C7 interacts with RPL27A (BioGRID) [PMID 26527279]; RPL29 (IntAct/BioGRID) [PMID 26527279, 29568061]; RPL3 (IntAct/BioGRID) [PMID 29568061]; RPL31 (IntAct/BioGRID) [PMID 26527279, 29568061]; RPL32 (IntAct/BioGRID) [PMID 26527279, 29568061]; RPL35 (BioGRID) [PMID 26527279]; RPL36 (BioGRID) [PMID 26527279]; RPL36A (IntAct/BioGRID) [PMID 29568061]; RPL37A (BioGRID) [PMID 26527279]; RPL39 (IntAct/BioGRID) [PMID 26527279, 29568061]; RPL5 (IntAct/BioGRID) [PMID 29568061]; RPL6 (BioGRID) [PMID 30598506]; RPL7A (BioGRID) [PMID 26527279]; RPL8 (IntAct/BioGRID) [PMID 29568061]; RPN1 (BioGRID) [PMID 34079125]; RPN2 (BioGRID) [PMID 34079125]; RPP30 (IntAct) [PMID 29568061]; RPS10 (BioGRID) [PMID 26527279]; RPS12 (BioGRID) [PMID 26527279]; RPS14 (BioGRID) [PMID 26527279]; RPS17 (BioGRID) [PMID 26527279]; RPS18 (BioGRID) [PMID 26527279]; RPS20 (BioGRID) [PMID 26527279]; RPS21 (BioGRID) [PMID 26527279]; RPS26 (BioGRID) [PMID 26527279].
H3C7 interacts with RPS27A (BioGRID) [PMID 26527279, 33961781]; RPS28 (BioGRID) [PMID 26527279]; RPS6KA3 (IntAct/BioGRID) [PMID 10436156, 31980649]; RPS6KA5 (BioGRID) [PMID 15010469]; RPS7 (BioGRID) [PMID 26527279]; RPS9 (IntAct/BioGRID) [PMID 29568061]; RRBP1 (IntAct/BioGRID) [PMID 29568061]; RREB1 (BioGRID) [PMID 36089195]; RRP12 (IntAct/BioGRID) [PMID 29568061]; RRP15 (BioGRID) [PMID 36089195]; RRP1B (IntAct/BioGRID) [PMID 29568061, 36089195]; RSBN1 (IntAct/BioGRID) [PMID 29568061]; RSBN1L (IntAct/BioGRID) [PMID 29568061]; RSF1 (IntAct/BioGRID) [PMID 25281560, 28855339, 33961781, 34079125, 34786730, 36089195]; RSL1D1 (IntAct/BioGRID) [PMID 29568061]; RTF2 (IntAct/BioGRID) [PMID 29568061]; RUVBL1 (IntAct) [PMID 24463511, 29643506]; RUVBL2 (IntAct) [PMID 24463511, 29643506]; S100A6 (IntAct/BioGRID) [PMID 29568061]; SAMD1 (BioGRID) [PMID 36089195]; SARNP (IntAct/BioGRID) [PMID 29568061, 34079125]; SART1 (BioGRID) [PMID 26527279]; SATB1 (BioGRID) [PMID 36089195]; SBNO1 (BioGRID) [PMID 36089195]; SCAF11 (BioGRID) [PMID 36089195].
H3C7 interacts with SCMH1 (BioGRID) [PMID 36089195]; SCML2 (BioGRID) [PMID 36089195]; SDAD1 (IntAct/BioGRID) [PMID 29568061]; SENP6 (IntAct/BioGRID) [PMID 29568061]; SENP7 (BioGRID) [PMID 36089195]; SERBP1 (BioGRID) [PMID 26527279]; SET (IntAct/BioGRID) [PMID 15100215, 19358706, 29568061]; SETD1A (BioGRID) [PMID 19410543, 23453808, 23870121]; SETD1B (BioGRID) [PMID 17355966, 23870121]; SETD2 (BioGRID) [PMID 16118227, 27528607]; SETD7 (IntAct/BioGRID) [PMID 11779497, 12540855, 15525938, 16415881, 22403242]; SETDB1 (BioGRID/HPRD) [PMID 11252719, 11791185, 21243721, 32451438]; SETX (BioGRID) [PMID 36089195]; SF3A1 (BioGRID) [PMID 26527279]; SF3A2 (BioGRID) [PMID 26527279]; SF3A3 (BioGRID) [PMID 26527279]; SF3B1 (BioGRID) [PMID 26527279, 29764937]; SF3B2 (BioGRID) [PMID 26527279, 29764937]; SF3B3 (BioGRID) [PMID 26527279]; SF3B5 (BioGRID) [PMID 26527279]; SFMBT1 (BioGRID) [PMID 17599839]; SGF29 (IntAct) [PMID 21685874]; SGO1 (BioGRID) [PMID 36089195]; SGO2 (BioGRID) [PMID 36089195]; SH3GLB1 (IntAct) [PMID 32814053].
H3C7 interacts with SHCBP1 (IntAct/BioGRID) [PMID 29568061]; SHLD3 (IntAct) [PMID 29656893]; SHPRH (IntAct/BioGRID) [PMID 25281560, 28400511, 31434570, 34079125, 36089195]; SIN3A (IntAct/BioGRID) [PMID 29568061, 36089195]; SIN3B (BioGRID) [PMID 36089195]; SIRT1 (BioGRID) [PMID 19270680]; SIRT2 (BioGRID) [PMID 19270680, 19801601]; SIRT3 (BioGRID) [PMID 29136592]; SIRT6 (BioGRID) [PMID 34750509]; SIRT7 (BioGRID) [PMID 16618798]; SKIC8 (BioGRID) [PMID 22451921]; SLAIN2 (BioGRID) [PMID 26527279]; SLC16A11 (IntAct) [PMID 28666119]; SLC7A5 (BioGRID) [PMID 26944194]; SLFN11 (BioGRID) [PMID 33536335, 33863777]; SLX9 (BioGRID) [PMID 36089195]; SMARCA1 (IntAct/BioGRID) [PMID 16728976, 29568061, 34079125, 36089195]; SMARCA2 (BioGRID) [PMID 20011120]; SMARCA4 (BioGRID) [PMID 15616580, 20011120, 26527279, 34079125, 36089195]; SMARCA5 (IntAct/BioGRID) [PMID 11691835, 15616580, 23319141, 29568061, 34079125, 36089195]; SMARCAD1 (BioGRID) [PMID 36089195]; SMARCB1 (IntAct/BioGRID) [PMID 31759698, 36089195]; SMARCC1 (BioGRID) [PMID 26527279, 36089195]; SMARCC2 (IntAct/BioGRID) [PMID 26527279, 29568061, 34079125, 36089195]; SMARCD1 (BioGRID) [PMID 26527279].
H3C7 interacts with SMARCE1 (BioGRID) [PMID 26527279, 36089195]; SMC1A (IntAct/BioGRID) [PMID 26527279, 29568061, 36089195]; SMC3 (IntAct/BioGRID) [PMID 26527279, 29568061, 36089195]; SMC6 (IntAct/BioGRID) [PMID 25281560, 36089195]; SMCHD1 (IntAct/BioGRID) [PMID 25281560, 29568061, 34079125, 36089195]; SMU1 (IntAct/BioGRID) [PMID 29568061]; SNAI1 (IntAct/BioGRID) [PMID 20389281]; SNCA (IntAct/BioGRID) [PMID 32814053, 36634849]; SNRNP70 (BioGRID) [PMID 26527279, 29764937]; SNRPA (IntAct/BioGRID) [PMID 29568061]; SNRPA1 (BioGRID) [PMID 26527279]; SNRPC (BioGRID) [PMID 26527279]; SNRPD2 (BioGRID) [PMID 26527279]; SNRPD3 (BioGRID) [PMID 26527279]; SNRPG (IntAct/BioGRID) [PMID 29568061]; SNW1 (IntAct/BioGRID) [PMID 29568061]; SOX9 (BioGRID) [PMID 36089195]; SPAG7 (IntAct/BioGRID) [PMID 29568061]; SPATS2L (IntAct/BioGRID) [PMID 29568061]; SPDL1 (IntAct/BioGRID) [PMID 29568061]; SPEN (BioGRID) [PMID 34079125, 36089195]; SPHK2 (BioGRID) [PMID 19729656]; SPIN1 (BioGRID) [PMID 26527279]; SPINDOC (BioGRID) [PMID 26527279]; SPTAN1 (BioGRID) [PMID 26527279].
H3C7 interacts with SPTBN1 (BioGRID) [PMID 26527279]; SPTY2D1 (BioGRID) [PMID 33961781]; SQSTM1 (BioGRID) [PMID 34079125]; SRBD1 (IntAct/BioGRID) [PMID 25281560, 36089195]; SRCAP (IntAct/BioGRID) [PMID 24463511, 34079125, 36089195]; SRFBP1 (IntAct/BioGRID) [PMID 29568061]; SRP72 (IntAct/BioGRID) [PMID 29568061]; SRPK1 (BioGRID) [PMID 34079125]; SRRM1 (BioGRID) [PMID 36089195]; SRRM2 (BioGRID) [PMID 26527279]; SRSF7 (BioGRID) [PMID 26527279]; SSB (IntAct/BioGRID) [PMID 29568061]; SSBP1 (BioGRID) [PMID 26527279, 36089195]; SSR1 (BioGRID) [PMID 34079125]; SSRP1 (IntAct/BioGRID) [PMID 15616580, 24463511, 26527279, 28514442, 29568061, 33961781 and 1 more]; STAG1 (IntAct/BioGRID) [PMID 29568061, 36089195]; STAG2 (IntAct/BioGRID) [PMID 29568061, 36089195]; STAU1 (IntAct/BioGRID) [PMID 29568061]; STEEP1 (IntAct/BioGRID) [PMID 29568061, 36089195]; STK36 (BioGRID) [PMID 26527279]; STK38 (BioGRID) [PMID 26527279]; STK38L (BioGRID) [PMID 26527279]; SUMO3 (BioGRID) [PMID 36089195]; SUPT16H (IntAct/BioGRID) [PMID 24463511, 26527279, 28514442, 29568061, 33961781, 35320725 and 1 more]; SUPT20H (IntAct/BioGRID) [PMID 29568061].
H3C7 interacts with SUPT5H (BioGRID) [PMID 33961781]; SUPT6H (BioGRID) [PMID 26527279, 33961781]; SURF4 (BioGRID) [PMID 36089195]; SUV39H1 (IntAct/BioGRID/HPRD) [PMID 10949293, 11242053, 16409643, 16449642, 16858404, 33691908 and 1 more]; SUZ12 (IntAct/BioGRID) [PMID 24457600, 24981860, 34079125, 36089195]; SYNE3 (BioGRID) [PMID 34079125]; TADA2B (IntAct/BioGRID) [PMID 29568061]; TAF1 (IntAct/BioGRID) [PMID 14731392, 20393127, 29568061, 34056863, 36089195]; TAF15 (BioGRID) [PMID 8598932]; TAF1A (BioGRID) [PMID 15136563]; TAF1B (BioGRID) [PMID 15136563]; TAF2 (IntAct/BioGRID) [PMID 29568061]; TAF4 (IntAct/BioGRID) [PMID 26527279, 29568061]; TAF5 (IntAct/BioGRID) [PMID 29568061]; TAF6 (IntAct/BioGRID) [PMID 29568061]; TAF6L (IntAct/BioGRID) [PMID 29568061]; TAF9 (IntAct/BioGRID) [PMID 29568061]; TBL1XR1 (BioGRID) [PMID 36089195]; TBP (IntAct/BioGRID) [PMID 29568061]; TCF20 (BioGRID) [PMID 36089195]; TCOF1 (BioGRID) [PMID 26527279]; TDP2 (IntAct/BioGRID) [PMID 29568061]; TEAD1 (BioGRID) [PMID 36089195]; TECR (BioGRID) [PMID 36089195]; TFAP2A (BioGRID) [PMID 36089195].
H3C7 interacts with THAP7 (BioGRID) [PMID 15561719]; THBS1 (IntAct/BioGRID) [PMID 29568061]; THOC3 (BioGRID) [PMID 36089195]; THRAP3 (BioGRID) [PMID 26527279]; THYN1 (BioGRID) [PMID 36089195]; TIMELESS (BioGRID) [PMID 33961781, 36089195]; TLE3 (BioGRID) [PMID 28689657]; TLK1 (IntAct/BioGRID) [PMID 29568061]; TLK2 (BioGRID) [PMID 24981860]; TMA16 (BioGRID) [PMID 36089195]; TMA7 (IntAct/BioGRID) [PMID 29568061]; TMOD3 (BioGRID) [PMID 26527279]; TMPO (IntAct/BioGRID) [PMID 26527279, 29568061, 36089195]; TOMM70 (IntAct) [PMID 36217030]; TONSL (IntAct/BioGRID) [PMID 25281560, 26527279, 28514442, 29568061, 33961781]; TOP1 (IntAct/BioGRID) [PMID 20504901, 29568061, 34079125, 36089195]; TOP2A (BioGRID) [PMID 20504901, 34079125, 36089195]; TOP2B (BioGRID) [PMID 34079125, 36089195]; TOP3B (IntAct/BioGRID) [PMID 24981860]; TOPBP1 (BioGRID) [PMID 36089195]; TP53BP1 (IntAct/BioGRID) [PMID 16415788, 17190600]; TPM1 (IntAct/BioGRID) [PMID 29568061]; TPR (IntAct/BioGRID) [PMID 29568061]; TPX2 (IntAct/BioGRID) [PMID 29568061, 34079125, 36089195]; TRAF4 (BioGRID) [PMID 35895752].
H3C7 interacts with TRIM21 (BioGRID) [PMID 26527279]; TRIM24 (BioGRID) [PMID 21164480, 29021135, 29129908, 32677374, 34079125, 35332266 and 2 more]; TRIM28 (BioGRID) [PMID 20424263, 35969079]; TRIM29 (BioGRID) [PMID 26095369]; TRIM33 (BioGRID) [PMID 22196728, 36098557, 36430693]; TRIM36 (BioGRID) [PMID 34079125]; TRIM67 (BioGRID) [PMID 36215168]; TRIP12 (BioGRID) [PMID 34079125, 36089195]; TRIR (BioGRID) [PMID 36089195]; TRMT6 (BioGRID) [PMID 36089195]; TRMT61A (BioGRID) [PMID 36089195]; TRRAP (IntAct/BioGRID) [PMID 24463511, 29568061, 36089195]; TRUB1 (BioGRID) [PMID 36089195]; TSHZ3 (BioGRID) [PMID 36089195]; TSPYL5 (BioGRID) [PMID 35772497]; TSR1 (IntAct/BioGRID) [PMID 29568061, 36089195]; TSSK6 (BioGRID) [PMID 15870294]; TTR (IntAct) [PMID 32814053]; TUBA1B (BioGRID) [PMID 36089195]; U2SURP (BioGRID) [PMID 26527279]; UBB (IntAct) [PMID 21179020]; UBE2A (BioGRID) [PMID 24981860]; UBE2K (BioGRID) [PMID 32451438]; UBE2M (BioGRID) [PMID 28581483]; UBE2O (BioGRID) [PMID 36089195].
H3C7 interacts with UBN1 (IntAct/BioGRID) [PMID 24981860, 25281560, 29568061]; UBN2 (IntAct/BioGRID) [PMID 24981860, 25281560, 34079125]; UBR4 (IntAct/BioGRID) [PMID 29568061]; UBR7 (IntAct/BioGRID) [PMID 19410544, 25281560, 26527279, 28514442, 29568061, 30923315 and 4 more]; UBTF (BioGRID) [PMID 34079125, 36089195]; UHRF1 (IntAct/BioGRID/HPRD) [PMID 14993289, 17967883, 22064703, 22096602, 25281560, 29506131 and 12 more]; UHRF2 (BioGRID) [PMID 22064703, 28004105, 29506131, 34766381, 36089195]; UIMC1 (IntAct/BioGRID) [PMID 29568061, 36089195]; UNG (IntAct/BioGRID) [PMID 25281560, 36089195]; USP3 (IntAct/BioGRID) [PMID 25281560]; USP38 (BioGRID) [PMID 33240782]; USP39 (IntAct/BioGRID) [PMID 29568061, 36089195]; USP48 (IntAct/BioGRID) [PMID 25281560, 29568061, 33903120, 36089195]; USP7 (BioGRID) [PMID 32884836]; UTP3 (IntAct/BioGRID) [PMID 29568061]; UTP4 (BioGRID) [PMID 36089195]; VEZF1 (BioGRID) [PMID 36089195]; VIRMA (BioGRID) [PMID 29507755]; VPS72 (IntAct) [PMID 24463511]; VRK1 (IntAct/BioGRID) [PMID 25281560, 34079125, 36089195]; WAPL (IntAct/BioGRID) [PMID 29568061, 36089195]; WDR12 (BioGRID) [PMID 36089195]; WDR43 (BioGRID) [PMID 36089195]; WDR5 (IntAct/BioGRID) [PMID 15960974, 16600877, 16829959, 16829960, 16946699, 17041588 and 8 more]; WDR55 (IntAct/BioGRID) [PMID 29568061].
H3C7 interacts with WDR70 (BioGRID) [PMID 36089195]; WDR76 (IntAct/BioGRID) [PMID 25281560, 27248496, 31353912, 36089195]; WDR77 (BioGRID) [PMID 26527279]; WFS1 (IntAct) [PMID 32814053]; WIZ (IntAct/BioGRID) [PMID 29568061, 33961781, 34079125, 36089195]; WWC1 (BioGRID) [PMID 16684779]; XPC (IntAct/BioGRID) [PMID 25281560, 28514442, 33961781, 36089195]; XRCC1 (IntAct/BioGRID) [PMID 29568061, 33961781, 34079125]; XRCC5 (IntAct/DIP/BioGRID) [PMID 20080577, 20504901, 24463511, 26527279, 29568061, 34079125 and 1 more]; XRCC6 (IntAct/DIP/BioGRID) [PMID 20080577, 20504901, 21187428, 24463511, 25281560, 26527279 and 4 more]; YBX3 (BioGRID) [PMID 26527279]; YEATS4 (BioGRID) [PMID 29437725]; YPEL5 (BioGRID) [PMID 26527279]; YWHAB (BioGRID) [PMID 16246723, 25330109]; YWHAE (IntAct/BioGRID) [PMID 16246723, 19766566, 25330109]; YWHAG (BioGRID) [PMID 16246723, 25330109]; YWHAZ (IntAct/BioGRID) [PMID 16246723, 18418070, 19766566, 25330109]; YY1 (IntAct/BioGRID) [PMID 29568061, 36089195]; ZBTB10 (IntAct/BioGRID) [PMID 29568061, 36089195]; ZBTB24 (BioGRID) [PMID 32865561, 36089195]; ZBTB9 (BioGRID) [PMID 36089195]; ZC3H18 (BioGRID) [PMID 36089195]; ZC3H4 (IntAct/BioGRID) [PMID 29568061]; ZCCHC9 (BioGRID) [PMID 36089195]; ZDHHC17 (IntAct/BioGRID) [PMID 24705354].
H3C7 interacts with ZEB2 (BioGRID) [PMID 36089195]; ZFP1 (BioGRID) [PMID 36089195]; ZFP82 (BioGRID) [PMID 36089195]; ZFP91 (IntAct/BioGRID) [PMID 29568061, 36089195]; ZFR (IntAct/BioGRID) [PMID 29568061]; ZHX3 (BioGRID) [PMID 36089195]; ZKSCAN4 (IntAct/BioGRID) [PMID 29568061, 36089195]; ZKSCAN8 (IntAct/BioGRID) [PMID 29568061, 36089195]; ZMAT2 (IntAct/BioGRID) [PMID 25281560, 29568061, 34079125]; ZMYM2 (IntAct/BioGRID) [PMID 29568061, 36089195]; ZMYM3 (BioGRID) [PMID 36089195]; ZMYM4 (IntAct/BioGRID) [PMID 29568061, 36089195]; ZMYND11 (BioGRID) [PMID 26655721, 35705031]; ZMYND8 (BioGRID) [PMID 25593309, 26655721]; ZNF12 (BioGRID) [PMID 36089195]; ZNF131 (BioGRID) [PMID 36089195]; ZNF136 (BioGRID) [PMID 36089195]; ZNF146 (IntAct/BioGRID) [PMID 29568061, 36089195]; ZNF148 (BioGRID) [PMID 36089195]; ZNF174 (BioGRID) [PMID 36089195]; ZNF184 (BioGRID) [PMID 36089195]; ZNF226 (BioGRID) [PMID 36089195]; ZNF24 (BioGRID) [PMID 36089195]; ZNF257 (IntAct/BioGRID) [PMID 25281560]; ZNF280C (BioGRID) [PMID 34079125, 36089195].
H3C7 interacts with ZNF280D (BioGRID) [PMID 34079125, 36089195]; ZNF281 (IntAct/BioGRID) [PMID 29568061, 36089195]; ZNF292 (IntAct/BioGRID) [PMID 29568061, 36089195]; ZNF362 (BioGRID) [PMID 36089195]; ZNF384 (BioGRID) [PMID 36089195]; ZNF462 (BioGRID) [PMID 36089195]; ZNF512 (IntAct/BioGRID) [PMID 25281560, 29568061, 34079125, 36089195]; ZNF512B (IntAct/BioGRID) [PMID 25281560, 29568061, 34079125, 36089195]; ZNF521 (BioGRID) [PMID 31941781]; ZNF638 (IntAct/BioGRID) [PMID 29568061]; ZNF644 (IntAct/BioGRID) [PMID 29568061, 33961781, 34079125, 36089195]; ZNF680 (BioGRID) [PMID 36089195]; ZNF691 (IntAct/BioGRID) [PMID 29568061]; ZNF711 (IntAct/BioGRID) [PMID 25281560]; ZNF780A (IntAct/BioGRID) [PMID 29568061, 36089195]; ZNF8 (BioGRID) [PMID 36089195]; ZNF813 (BioGRID) [PMID 36089195]; ZNF830 (IntAct/BioGRID) [PMID 29568061]; ZNF845 (BioGRID) [PMID 36089195]; ZRANB1 (BioGRID) [PMID 35944360]; ZRANB2 (IntAct/BioGRID) [PMID 29568061]; ZSCAN18 (BioGRID) [PMID 36089195]; ZSCAN21 (IntAct/BioGRID) [PMID 29568061, 36089195]; ZSCAN26 (BioGRID) [PMID 36089195].
H3C7 is affected by double-stranded DNA (IntAct) [PMID 14681455, 21812398, 24311584].
H3C7 is in a complex with ACTB (CORUM) [PMID 17620012]; ASF1A (CORUM) [PMID 14718166, 15664198, 22407294]; ASF1B (CORUM) [PMID 14718166, 15664198]; BANF1 (CORUM) [PMID 17620012]; BANF2 (CORUM) [PMID 17620012]; C1QBP (CORUM) [PMID 17620012]; CDAN1 (CORUM) [PMID 22407294]; CHAF1A (CORUM) [PMID 14718166, 15664198]; CHAF1B (CORUM) [PMID 14718166, 15664198]; CHD4 (CORUM) [PMID 17620012]; CHEK2 (CORUM) [PMID 15664198]; CREBBP (CORUM) [PMID 15607978]; DNTT (CORUM) [PMID 12786946]; DNTTIP2 (CORUM) [PMID 12786946]; DPY30 (CORUM) [PMID 17620012]; EMD (CORUM) [PMID 17620012]; H1-1 (CORUM) [PMID 17620012]; H2AC20 (CORUM) [PMID 12786946]; H2AC4 (IntAct) [PMID 14681455, 21812398]; H2AC8 (IntAct) [PMID 14681455, 21812398]; H2AZ1 (IntAct) [PMID 14681455, 24311584]; H2AZ2 (IntAct) [PMID 14681455, 24311584]; H2BC11 (IntAct) [PMID 14681455, 21812398, 24311584]; H2BC21 (CORUM) [PMID 12786946]; H4C1 (IntAct/CORUM) [PMID 12786946, 14681455, 14718166, 15607978, 21812398, 22407294 and 2 more].
H3C7 is in a complex with H4C11 (IntAct/CORUM) [PMID 12786946, 14681455, 14718166, 15607978, 21812398, 22407294 and 2 more]; H4C12 (IntAct/CORUM) [PMID 12786946, 14681455, 14718166, 15607978, 21812398, 22407294 and 2 more]; H4C13 (IntAct/CORUM) [PMID 12786946, 14681455, 14718166, 15607978, 21812398, 22407294 and 2 more]; H4C14 (IntAct/CORUM) [PMID 12786946, 14681455, 14718166, 15607978, 21812398, 22407294 and 2 more]; H4C15 (IntAct/CORUM) [PMID 12786946, 14681455, 14718166, 15607978, 21812398, 22407294 and 2 more]; H4C16 (IntAct/CORUM) [PMID 12786946, 14681455, 14718166, 15607978, 21812398, 22407294 and 2 more]; H4C2 (IntAct/CORUM) [PMID 12786946, 14681455, 14718166, 15607978, 21812398, 22407294 and 2 more]; H4C3 (IntAct/CORUM) [PMID 12786946, 14681455, 14718166, 15607978, 21812398, 22407294 and 2 more]; H4C4 (IntAct/CORUM) [PMID 12786946, 14681455, 14718166, 15607978, 21812398, 22407294 and 2 more]; H4C5 (IntAct/CORUM) [PMID 12786946, 14681455, 14718166, 15607978, 21812398, 22407294 and 2 more]; H4C6 (IntAct/CORUM) [PMID 12786946, 14681455, 14718166, 15607978, 21812398, 22407294 and 2 more]; H4C8 (IntAct/CORUM) [PMID 12786946, 14681455, 14718166, 15607978, 21812398, 22407294 and 2 more]; H4C9 (IntAct/CORUM) [PMID 12786946, 14681455, 14718166, 15607978, 21812398, 22407294 and 2 more]; HAT1 (CORUM) [PMID 14718166]; HDAC1 (CORUM) [PMID 17620012]; HDAC3 (CORUM) [PMID 17620012]; HES1 (CORUM) [PMID 15607978]; HIRA (CORUM) [PMID 15664198]; HNRNPU (CORUM) [PMID 17620012]; IPO4 (CORUM) [PMID 14718166, 22407294]; KAT2B (CORUM) [PMID 15607978]; LMNA (CORUM) [PMID 17620012]; LMNB1 (CORUM) [PMID 17620012]; LMO7 (CORUM) [PMID 17620012]; MCM2 (CORUM) [PMID 17620012, 26186914].
H3C7 is in a complex with MCM4 (CORUM) [PMID 17620012]; MCM6 (CORUM) [PMID 17620012]; MED4 (CORUM) [PMID 17620012]; NASP (CORUM) [PMID 14718166, 15664198]; NMI (CORUM) [PMID 17620012]; NONO (CORUM) [PMID 15607978]; PARP1 (CORUM) [PMID 15607978]; POLR2A (CORUM) [PMID 15607978]; RB1 (CORUM) [PMID 17620012]; RBBP4 (CORUM) [PMID 14718166]; RBL1 (CORUM) [PMID 17620012]; RBL2 (CORUM) [PMID 17620012]; RCOR1 (CORUM) [PMID 17620012]; SAP130 (CORUM) [PMID 17620012]; SAP18 (CORUM) [PMID 17620012]; SMARCB1 (CORUM) [PMID 17620012]; SMARCC1 (CORUM) [PMID 17620012]; SMARCC2 (CORUM) [PMID 17620012]; SPTAN1 (CORUM) [PMID 17620012]; SRC (CORUM) [PMID 15607978]; SRSF1 (CORUM) [PMID 26186914]; ST13 (CORUM) [PMID 15664198]; TBL1XR1 (CORUM) [PMID 17620012]; TBL1Y (CORUM) [PMID 17620012]; TLE1 (CORUM) [PMID 9334241].
H3C7 is in a complex with TRIM28 (CORUM) [PMID 17620012].